Organism: Homo sapiens
Source: Harmonizome dataset ENCODE Histone Modification Site Profiles (part 4 of 4)
Set type: histone modification site profile
Association: gene-histone modification site profile associations by modification of histone near gene in cell line
Measurement: histone DNA-binding by ChIP-seq

Genes, continued:
NYNRIN, CLN6, APIP, PKIA, CAVIN1, CYFIP1, DAGLA, LOC100506844, PTBP1, BCKDHA, IGSF9B, GPAT3, ADSL, NKX3-2, PKD2, NFAT5, EXT2, ARL4A, C1R, CALM1, PRMT5, MIR4692, ADARB1, SPMIP4, RUVBL1,
DYDC2, MCRIP2, ABRACL, FBN1, RNF25, RHOBTB3, PGLS, CMTM7, LOC392232, RFX3, MTFP1, NUP37, GALNT6, DYNC1I1, IL6ST, MAPKBP1, PAK4, PPFIA3, CYB5R5, C1orf56, MIR148A, FNIP2, MIR1181, PHF7, M6PR,
HSPA13, GSTCD, CERS6, DNAH9, HAS2-AS1, SNU13, MYADM, NOX4, PLPPR1, MIR181A2HG, DLL3, FAM20B, KRABD3, FIRRM, TMEM132E-DT, ACTR10, NUP62, ACACA, KDM5D, RNMT, MBD6, ARMCX5-GPRASP2, MFN1, CYP27A1, PITPNA,
RANBP1, LRAT, DGKA, RAB5IF, MIR760, POLR2J4, FH, NUF2, AHI1, MAFG, VPS26C, ATG5, GK, SAXO6, RTF2, KLF7, LOC643923, RPS19, H3-3A, RARA, PHF19, RPL27, CD320, HOMEZ, NIPAL2,
NOA1, FAM169BP, RAB11FIP1, ANAPC1, TLNRD1, ASIC1, CDC42BPA, FTCD, COL13A1, CPNE2, NHLRC2, DTD2, MIR99A, PNN, COX10, NEO1, OLIG1, LOC400927, KLHDC1, MIR3663, FGF8, MTMR12, DRC10, PDCD6, TASL,
PYROXD2, CLCN3, GPR137B, EED, KCTD11, PODXL2, DAG1, BFSP1, FAM81A, CLMP, NFATC2IP, FEM1A, CDT1, MYBBP1A, GNG10, EI24, MAN2A2, LTBP1, LINC03042, KCNIP3, CA5B, DCAF6, MIR4787, YWHAH-AS1, CCDC47,
COMMD5, GAPVD1, DRC4, PHF21B, GGA1, GGCT, GSTO1, POLD3, CRKL, NTPCR, MICOS13, NIPA1, MKS1, FAAP20, ATP6V0CP3, PEX5L, H1-3, FEN1, COA8, CPSF4, MLXIP, MGST2, PURB, KTN1-AS1, PDE4DIP,
PTPRS, NIM1K, RGP1, RALGPS2, RBPMS2, FOXN2, FOS, ERVK13-1, PFAS, CDC42BPG, EPAS1, NOD2, RCBTB2, AAAS, AJM1, BOD1L1, GON4L, PALM, R3HCC1L, INIP, ANKIB1, KIF2A, INAFM1, SDCBP, NUSAP1,
AP1G1, GSTM3, XTBD1, EVC2, MCM7, CDK17, DKKL1, NDUFA12, GRAMD1B, MGAT2, SEC11C, PHF20, CDH24, BIRC6, FOXF1, NAA10, MXRA5, C1orf50, FRRS1, POP1, OXT, FMC1, TENT4A, ROMO1, PLEKHF1,
DARS1, CYTH3, RAD23B, POMP, HDX, DGCR5, CFAP90, RRN3P1, ERVMER34-1, ACBD3, CFAP65, DOLPP1, ARL15, NAA38, ATG4B, PSEN1, S100A6, KIF5A, LOC100505622, CNBP, MIR3193, NEURL1B, C1QTNF4, INPP5J, CSTF1,
PPP2R2A, DPAGT1, RAI14, PARP12, BST2, MIR21, MRPL53, PLEKHH2, EBP, HAS2, ASGR1, CCDC191, ARRDC1, RBIS, KBTBD8, CDS1, GRWD1, RAB40C, ECE2, CCT2, GTF3C6, JUND, PLCB4, BTRC, CRELD1,
AKAP12, NAA50, LINC00862, ARHGAP26, PSTPIP2, SAT2, IPO9, EML6, POLDIP2, LAMTOR1, PPP1R13L, LOC100131691, MGME1, H2AZ1, DTWD1, CFAP57, DNAL1, RPL41, PLIN5, SHLD1, CCDC138, ISY1, RGS9BP, H1-10, MOB1A,
GLIS1, KPNA6, PHKA1, MYCBP2, GALNT3, MCOLN1, KCTD20, PTER, CACNG4, FANCD2, IL12B, PSMC6, ADRM1, DOK1, KIDINS220, INCA1, SLF2, ABCA17P, RAB36, CDKAL1, ATF3, MIR4716, LRRC28, QSOX1, MYOM3,
LINC01465, PDHA1, ALKBH8, DEGS2, KLHL33, RECQL5, PEX10, NT5C3A, NFATC2, SCYL2, COX7A2L, FOXJ2, PAH, IGDCC3, MRPL24, MIR3650, VSIR, APH1A, ABI1, LOC643339, AZIN2, CIAO3, NEXN, ALG1, DNAJC27,
LZTS2, PANX1, FUCA1, NDUFB7, COX6B2, RIDA, SDR42E1, SCN8A, HACD2, RING1, PARL, LOC100422737, MIR212, RPN2, PPIE, LTN1, LYPD3, IFI35, ADAMTS8, NUDT14, ALDH3A2, CAPZB, RNF11, MIR4522, GLIPR1,
GDAP1, MYNN, MZT2A, CCNF, RHOQ, IBA57, PEX6, PHLDA1, CYSTM1, OTUD6B, H2BC26, RPS8, ARAF, BMS1, ATP7A, HMGA1, CARS2, ARHGAP27, RNF130, NRBF2, CEP152, NRXN3, ATP5MJ, PABPC4, BRINP2,
PPP4R2, NEK8, LRCH3, EIF3B, GPR85, DUSP14, EXOSC9, PABPC5, MYO7A, DUS1L, POLR2C, CUL9, PTDSS2, BCLAF1, DXO, DLL4, NT5DC3, NMRAL1, DNAJC7, GUCY1A2, CCDC117, EPS15, METTL17, PHLDA2, CENPBD1P,
LOC100129361, CASP2, BRCA1, TLE5, HOXB7, MIR3678, GANAB, CCDC169, DNAJC8, NTHL1, RNF43, DTX4, LOC100287944, NOP10, PET100, DDIT4L, AFTPH, EDEM1, BLOC1S4, DCP1A, ATAD3B, PLEKHA4, ADGRA2, GRB14, MAP1S,
OSGIN2, CSNK2A2, DMXL2, RPS16, DNAJC11, BAALC, ORC3, GPC5, C3orf38, MIR375, NOL11, CCDC85B, EIF2B1, DGKI, DGCR6L, IGSF1, BMI1, FUBP3, CRIPT, PMAIP1, HEATR3, SC5D, EXOSC1, LRPAP1, EDAR,
CASP8, CDK4, DRC1, SAFB2, KLC4, CHP2, DLG5, MTG2, ARHGAP42, ANAPC11, RABL2B, LOC646903, DDC, HYDIN, BMPER, HS3ST3B1, CENPT, SCFD2, GPATCH11, FLNA, INKA2, H3-3B, KLHDC7B, FBXO34, ID2,
PARD6B, PASK, GMEB2, CMC4, MFSD11, OCRL, MYOC, RTN4RL2, GATD3, KANSL2, NDUFS6, ACTN1, EMX1, CARNS1, REL, IRF2, OTOP2, PDZD11, HPN, BCORP1, PLPP6, CITED1, MT1H, PLEKHM2, SCARB1,
LOC81691, ARRDC1-AS1, MRE11, PRXL2C, MIR125B2, MLNR, PRRG1, DNAAF11, MTG1, PCDHB14, GPR88, RGMB, CLIP1, MOSPD3, B4GALNT3, MRFAP1L1, RREB1, ACER3, RNF39, MSH3, MACROD1, RCL1, G6PD, AHCYL2, RIIAD1,
ERI1, LDHD, KCNMB2, B4GALT2, PPM1E, PDP2, CHRNB4, PCSK2, FAF1, CHD8, RAMP1, CYB5D1, RPS6, MIR4480, EPG5, IER3IP1, RARS1, ALOX15P1, KIAA0513, METTL9, NUP210, RPL30, BAHCC1, RBAK-RBAKDN, CTNNB1,
RABGAP1L, EZR, IFT22, MAP3K12, CCDC62, DEPDC1, DYNC2LI1, MIS18A, LINC03040, GNB4, PCNA, LAP3, RNF213, IGDCC4, DEAF1, NUDT16L1, LOC389705, CKAP2, DOK6, IMPACT, MRPS21, HEXD, PSMB4, FAM91A1, ARHGAP5,
CDV3, LRIF1, SAXO2, ASB1, ECI2, CATSPERD, CARNMT1, ARFGEF3, BRD3, CERS5, AKIP1, KCNH3, EFHD1, FNBP1, TMEM131L, GABPB1-IT1, GON7, GPI, IL1B, LOC100505658, MTO1, GPX3, COPG1, PPP1R27, GDF5,
POF1B, ELAVL4, CHTF18, NAXE, KIF9, C11orf24, CYP2S1, FGF11, LRRC59, INTS5, NCKAP5L, RNF144B, LRFN4, DBIL5P, ARMC1, PPP1R12C, CEP162, RAD1, NICOL1, MATCAP1, PPA2, MCTS1, LMBR1L, PPP1R3D, RYBP,
MCM4, C1orf35, ELK1, COG3, RICTOR, LOC220729, COPB2, LY96, NFKBIB, COG2, BBC3, RAP2C, ACY1, FLT3, BHLHA9, CXXC1, CACTIN, RASAL2, AFAP1L2, LDHB, KIF17, WASHC4, MRPS10, PMS2P5, MEF2A,
RHBDF1, CRISP2, CENPH, MTCH2, EMID1, KCTD5, PLIN3, CLVS2, MT1A, DNAJC24, SCAND2P, FIBIN, RLIG1, B3GAT1, LMLN, EFCAB12, CMTM6, CHRNB2, HNRNPM, STUM, KIF23, CDH6, FYTTD1, FMN1, FAM131A,
RTEL1, LOC284837, ANKHD1-EIF4EBP3, RNFT1, GLI4, LOC100131564, ASRGL1, HAUS6, HINT3, FXN, DCTN1, GNPTG, GPR39, ANKMY1, FDXR, CHCHD5, PAGR1, PPAN, CUX1, FANCG, RAVER1, ARG2, RAD23A, PEBP1, GARS1,
CD9, CAST, PLD1, MIR146B, CNPY1, LYPD5, DIS3L2, RPL15, DAP3, PLEKHG3, HIRIP3, RBMS1, LIMD1, CHST11, AP2M1, PCBD2, LOC645434, DCAF12L1, EGR1, PHPT1, NCAPH, DGLUCY, NONO, CDC42EP5, MACC1,
ANKRD49, CDC6, PSMD7, CWF19L2, CRISPLD1, ARL5B, SCAMP3, FANCF, ELAVL2, MSRB3, IRAG1-AS1, ATP5F1B, PLEKHA1, LOC100131655, L3MBTL1, HS3ST3A1, ATXN7L3B, OCEL1, LINC00488, B3GALT4, PSTK, AKT2, MIDN, RANBP2, COIL,
SACK1D, PFKL, HECW2, NARS1, LRP8, METTL25, FAHD2A, LOC643770, NEU3, C7orf57, CCN3, HYKK, BBOX1, FBXO11, FGF2, KHDRBS3, MIR4530, ATP5MF, DRAM1, FRK, PLCL2, RTL6, QTGAL, POLR1B, MAPK15,
MISO1, PACRGL, ADAP1, ATP5PF, MSX2, RUMY2, PBX4, C5orf34, SCML2, FASTKD3, IFT27, PRPF3, ERCC6L, HCN3, ATP1B2, NSD1, EID2B, MIEF2, TMT1A, IGF2BP3, COPS9, PGGHG, EHD1, RUNX2, LSM5,
MAGED1, C1QBP, DNALI1, SEC13, NDST3, AURKA, MON1A, DPY19L4, MFSD2A, FBXW4, ADAM11, GCNT3, MARK3, BET1L, GALNT10, CNDP2, MIR3651, MIR1184-3, COX7C, FDX2, G3BP1, PRPF38A, H1-10-AS1, DDX21, DSCAML1,
ATG16L2, HEATR5A, RBP1, POLR3D, AEBP2, EEF1AKMT3, ECRG4, GRHL2, RASSF9, SEC24B-AS1, CETN3, DHDDS, CNN2, ACTN2, DDX3X, PROB1, BTN2A2, BCL2L12, MIR3150B, BZW2, CRABP2, GSPT2, CHKB-CPT1B, SCO2, CCDC120,
MICAL1, PPP1R3C, RGS17, MIR4754, MALSU1, H4C11, GINS3, PROS1, SBK1, COXFA4L3, EDA, PAFAH1B3, ADIPOR2, PRDM10-DT, LAMA2, HBZ, CORO1B, FHIP1B, IKZF4, DTX2, CEP85, DEK, RBAK, GBA1, NAT14,
MCU, RAPGEF3, AKAP8L, ARID1A, GPR143, FOXP1, EPS8, GLS2, DDX27, HDAC5, AMIGO1, CXCL2, HAUS5, CEP43, NDN, NIFK, ARHGAP12, PHF5A, PTPRZ1, PDCD4, FOXL2NB, CHST3, C5orf22, CCDC86, ALG10,
ABCF2, NOLC1, NR4A2, DDX31, PRSS23, ABCC6, DYRK1A, MSRB2, ASTN2, FIGLA, GLDN, PDCD7, PCDHA6, HLA-E, HOXA11-AS, MEIOB, RPS6KC1, HHIP, DYSF, ENG, NT5E, SCN3B, AP1G2, RBM42, SAFB,
COX14, MIR4645, CD99L2, PHYHD1, IMP3, RNU4ATAC, RPSA, HSPA12A, MED9, ASPM, BLOC1S2, LINC02872, LRRC1, RAB22A, HOXD1, IP6K1, GPHRB, ALG8, C2orf76, NPRL3, AIMP2, FJX1, CCNG1, C8orf44, KRT222,
MKRN2, CNTLN, ARFGAP1, KCNJ8, ING4, MIF, SCAF4, PRKAG2, ARMCX5, FAM181B, ARHGAP1, PGAP3, CADM3, HSPA6, LNX2, KIAA1328, CCDC160, PALS1, ABHD12, PSD3, CD24, DLK2, LOC653653, SAYSD1, GNB2,
FZD6, MSX2P1, POLR1E, DLG4, BTBD8, PDLIM7, MYEF2, ANKRD30BL, RIOK3, MBTD1, DPY19L3, EOMES, CEP97, CCDC59, CTSD, CAMKK1, DIDO1, CTDP1, STEEP1, CASD1, DMXL1, CARMIL1, HIF1A, RAD51, HBS1L,
ENTR1, PPARG, MRPL37, CENPE, MITD1, EXOC2, CEP15, B4GALT1, IL27RA, CENPV, BOLA1, BROX, PSMG1, NUP107, ISG20L2, MRM2, DNAJB9, FSTL1, MPP1, FOXO1, MARS1, SERTM2, COL4A4, LRG1, RAP1A,
P2RX7, DNAJC5, PEX11B, RASGRP1, SDR39U1, CISD1, COQ8A, C15orf40, MRPS7, PTPRN, IRF5, GEMIN8, LTBP2, RBM7, FKBPL, FBXL15, PCDH7, EZH2, IRX3, ADGRF3, OXR1, PHLDA3, ENOX2, CPZ, LOC100132215,
COPS6, NDUFA2, JAZF1, ODAPH, DOCK2, ANAPC2, MYCNOS, COX15, NAP1L3, MBNL2, ADAMTS1, PLEKHA8P1, CRTC1, ABCA7, PROM1, C11orf52, REPS2, LINC02167, RAD17, GORASP2, ATRX, FAT4, INHA, MCOLN3, EPHB3,
JAM2, H2AC7, HLTF, RPS5, CHKA, BMP3, MIR4792, MIR4784, MRPL13, ANO2, BORCS7-ASMT, FAM89B, DNAJA4, NPY2R, REC8, OSBPL2, DET1, HOXC4, MAEA, ACSL6, DOHH, MYL12B, FAM3C, HOXB13, NEK4,
PEAR1, RPUSD1, FASTKD2, PRKACA, MPP3, CPLX1, MAN2C1, MED21, FRMD3, MIR3180-1, FAM241A, MIR497HG, PALD1, CHST6, INTS12, DLL1, CDK11B, CLTCL1, ILKAP, DDX42, COPE, CACNB4, MED8, POLI, PIK3R2,
C10orf67, ACTMAP, CXCR4, POLA2, CHN1, KLF4, KNSTRN, MAPKAPK3, MIR4687, RALGPS1, REEP2, LVRN, PRRC1, FBLN7, PLPP1, SLC71A3P, CLIP3, LOC202181, CKMT2, GGN, GOLGA7B, NDUFA9, RAB24, CSPP1, PHF20L1,
ARHGEF17, ERRFI1, FEM1B, PDHX, PDK2, DOK4, LOC728323, INTS4P1, B4GALT5, OBSL1, GLMP, AMOTL1, ORC2, MED10, FAM171A2, MCCC1, MRTO4, FMN2, PITPNB, QRFPR, RAB3GAP2, AKAP11, DISC1, PRICKLE3, PFKM,
LOC152225, PNRC1, KCNT2, CGGBP1, BAG1, ARSB, IQUB, KIAA0825, KIF1C, MAP3K21, PRSS27, ADCY9, DNAAF3, ILF2, BACE1, CDK2AP1, PRODH, IPO4, CFD, BCRP3, BHLHE22, PACSIN3, BUB1B, CRIP1, MAP4K4,
LLPH, CMYA5, PCDH20, H2BC14, PPP4R1, PLPP4, FLT3LG, RHOG, CACNA1G, NSUN6, RIMS2, LPAR3, ZFTRAF1, AP3D1, HDHD5-AS1, MFAP1, MED17, ADCY6, PCGF6, IARS1, PTGES3, MCOLN2, MIR129-2, ARHGAP19-SLIT1, CHTOP,
GTF2E1, RFT1, GDAP2, CCNG2, CDC7, OSMR, KIT, CLEC2B, EYA3, DCPH1, B3GAT3, ENTPD3, PRAC1, CMC1, CSRNP1, DBNL, CHAF1A, ETV6, PHF1, GADL1, PAQR8, B4GALT4, DUSP5, BTF3, BEND6,
FAM221A, LYST, OSBPL11, HERC3, HERC4, LSM3, CBLN3, H4C6, GRIN2D, NECTIN2, NXT1, LINC00466, MOAP1, CMIP, BAHD1, EXD2, IRAK1, RBM19, COL12A1, CFL2, ODC1, EFCAB7, FAM131B, MAP1LC3B, CCDC157,
MPST, CCDC137, MTMR9LP, ACOT8, PPM1D, NSUN5, ETNK1, PNO1, FBLIM1, DPF3, MIR1184-2, PDE6B, ARMCX2, LHX4, PDE12, IDS, MIR1245B, GRB7, PLS3, ANKRD36BP2, POLE2, LY6E-DT, ERCC5, FKBP8, LRIG1,
LOC645513, FBXO21, FBXO45, RPS21, MAPK8IP1, CHAC2, LEO1, HMGB1, OPRK1, POLQ, F8A2, LIN37, DCAF4, RPN1, NEDD1, GPR15LG, RIC8A, BBIP1, PCBD1, MIER3, COASY, PPP2R5C, DCDC1, BRD10, LONP1,
KIAA1549, HSPBAP1, LRRC8C, MT1X, EIF3K, IGFN1, GUCY2D, CYRIB, MYSM1, MAP2K3, PLPPR2, PHYKPL, NXPE3, ATF5, RUSC2, CCDC180, CALCR, CNTROB, RUFY3, LSS, AK2, HS2ST1, FOXO3, IRF2BPL, CWC15,
DDIT4, FADD, RIN3, LGMN, ATAD5, FILIP1, ANXA3, PVR, RHEB, ABHD6, ERBB3, IL6R, FOXE1, EMSY, CAPZA2, RHPN1, HSD17B12, NME2, DDX39B, BAZ1B, MRM3, RFX2, NIPBL, MIR135B, FLVCR1,
PHYHIPL, LOC100288842, RAPGEF5, COMMD9, NFIL3, PAX5, CAPN5, CELSR2, CLK4, ANAPC7, PPIC, ARL17A, ATP5F1C, PTGER1, DCC, PSMC5, PRDM4, MIR200C, FAT1, GTF3C3, NICN1, RPL5, CDKL1, CUL1, PSAT1,
SAMD12, MARVELD3, PRKY, KIZ, DISP2, NCDN, C1orf216, HECTD3, CD160, NCMAP, HM13, MDGA2, MASTL, DNAAF4-CCPG1, GRB2, NOP16, OLMALINC, RBM28, PRKCH, RGS4, RGS7BP, AP3B2, MTRFR, PATJ, ARC,
IRF8, HORMAD2, CBLL1, PAQR4, ANXA4, RASEF, HMGN2, GDPD1, MOCS3, BCL2L10, POLR2L, OTUB2, PLEKHA7, GATAD1, PPP1CA, RCN2, EXOSC5, SNHG32, CHRNA7, ASS1, LOC286059, IPO11, PGM1, ELF1, NEIL2,
LINC00473, ABCA5, RAP1GDS1, BMPR2, ATP5F1E, DHODH, POP4, NEU1, BHLHE41, PPP2R1B, BPGM, NIP7, C12orf56, ARPC1B, ACADM, LRRC71, RABEP2, CASC15, GPR135, MADD, LOC344967, CALHM2, MAGI2-AS3, POU3F1, UQCC6,
FBXL18, NDUFS8, RIMS3, KBTBD6, ATP5MC2, DLEU2, PMS2, MRPL14, HSF2, LOC143666, CCDC32, RMND1, ALDH1A3, CCRL2, MIR3655, RPS6KA4, RADIL, CDC27, KLHL5, KIFC3, AGPAT5, CHM, PTRH2, FSTL3, AEBP1,
A4GALT, KCNK1, PARD3B, AKIRIN1, MARK2, HPS5, PER2, CBX3, CCDC134, CDCA4, RIT1, IL36R, SDHAF3, PATZ1, FRMD6-AS1, RTN4IP1, OST4, GOLGA8B, ATR, MXI1, CEP76, MPC1, RNASEL, MTRR, GAS2L1,
BCL9, CIMAP3, PRPSAP1, RMRP, FEM1C, CAP2, AACS, HADHA, RARB, CCBE1, MED29, CIRBP, ATF2, FDXACB1, RAB6A, ANK2, PACRG, RILPL1, CLNS1A, NFYA, MET, LATS1, CLYBL, ANXA2R, FAM149B1,
SCYL1, CHEK2, MIR550B1, FAM76B, CCDC9, GINM1, KHDC4, PIGX, MITF, AVEN, LRRC4, PLAG1, NDUFAB1, PTTG1IP, CCDC18, ADAMTS9-AS2, RAPH1, ATG13, CCDC174, C11orf71, MRFAP1, ASPNAT, LRRN2, GTF2I, LINC02716,
RGPD5, PCDHB2, FOXC2, CD58, APRT, GLT8D2, ACVRL1, DDX12P, MDN1, PABPC1, PYGL, PLOD3, PABIR3, MIMS2, ESF1, LOC100507053, RAB30, LINC00092, MIR181C, LINS1, PKIB, DARS2, PCGF2, DLGAP5, HNRNPUL2-BSCL2,
CDKL2, LXN, MIR3180-2, ADRB1, BEAN1, AP2A1, MARCHF4, RPTOR, KIRREL1, RNF146, PGAM5, GNAI3, S100PBP, CCDC15, MGA, INTU, LENG8, REEP5, DNMT3A, RBM5, COL24A1, DEPDC1B, BORCS6, BAG5, MYL6B,
FADS6, ATP7B, LAMP2, POC1B, LINC01550, FAM66B, KDM2A, SAR1A, IRX1, FOXD1, ABCA3, SLC66A1LP, DENND6B, PRKAR1B, H4C4, PPP1R13B, PCK1, AGGF1, ACAT1, ESCO1, HSD11B2, RPGR, HECW1, NRG1, PSCA,
PSPC1, DNM2, EIF2AK1, CENPS-CORT, PSME4, FAM241B, IL15, NDNF, MORC4, NDUFAF4, SDF2L1, INTS8, LSM7, CARD6, CCKBR, LOC100507501, NSMCE1, POLH, ANKRD16, IDH2, CCDC6, FLJ44511, MIR4727, FNBP4, FANCM,
MMP7, SCRN1, EGLN3, KCTD21, LDHA, NEK2, CCDC69, PLXNB2, ROPN1L, ADISSP, LSM1, IL1A, RRAD, EVC, AQP3, CDIN1, CDKN2AIP, ATP8B3, GAP43, MFSD6, BMP2K, CYLD, PRKN, JDP2, MED31,
JMJD4, KRABD4, RAB11FIP5, KIF6, LOC647323, CHPF, NFKBIE, RALBP1, PPP1R12B, RNF149, NOPCHAP1, LOC100507217, HOXB8, MIR615, RPS9, PHAF1, KLC1, KLHL23, CCDC184, LRRC14, ARHGAP23, HSDL1, EXOSC8, B3GALT2, CACYBP,
MLLT11, BTN3A1, EPC1, CABYR, SARS2, PRUNE2, CGAS, QSER1, RARRES1, MMP11, PRR14L, MUCL3, ATG4D, RBM22, GJA3, GSDMD, CA12, H4C2, ANGPTL5, MIR20A, COL18A1-AS1, ATP8B2, TENT5C, F2RL1, JOSD2,
LURAP1L, CCDC171, KIF12, KNTC1, SCIN, MYPOP, KLHL25, CA4, RUSC1, PIH1D2, MRPS31, MEGF8, PIERCE1, GPR176, EAF2, QRICH1, ROCK1, ACADSB, RPS20, NUMBL, PACS2, CA9, RASGEF1C, DIPK1C, LOC100268168,
LSM4, DNAJC4, IFT38, GPC3, ADORA2B, DLEU1, GLIS3, DDI2, PIN4, ABHD13, GDPD5, FOXP2, CCDC178, RASD1, LSM14A, MIR181D, RTF1, DSP, CANT1, CABCOCO1, FAM8A1, EHD4, NDUFAF5, MIR4715, AGA,
FGGY, HOXC8, POLR3E, PF4V1, ERF, GRPEL1, ACLY, PELI3, FLJ30679, PRSS36, DNAH7, MIR4795, CARD9, SAMD4A, CCDC8, PGGT1B, MAMSTR, PYDC1, CHRAC1, EEF1D, CTNNAL1, EMC8, CENPL, MAX, FAM120C,
CTSA, CLDND1, GXYLT1, ARHGEF10, FPGT-TNNI3K, PSMD12, DGKD, CAVIN3, RADX, HAUS8, RASSF5, FER1L5, MIR3153, CTXN2, IFNGR1, HSPBP1, ARHGEF26-AS1, CNOT11, GAREM1, PSME3IP1, RANGRF, MSL3, PHKB, DERL2, RBX1,
NTN1, GUSBP2, APOBEC3C, CPED1, CLPP, MIR2110, GMPPA, C22orf39, CPT1A, RELT, LAMA3, EGR4, MIR423, PKD2L2, OGDHL, PMS2P4, IDUA, RUFY1, NCLN, DUT, NR2F2, MYRIP, CACTIN-AS1, BIN1, EOGT,
MYH7B, ADCY1, MUC15, UTP25, HMGXB3, NIPAL1, LOC283856, H3C6, POLM, NBAS, BRWD1-AS1, CCZ1, MAP4K5, ITPRIPL1, KLHL27, KRI1, NEUROG2, ISG15, CD40, MIER1, RAET1L, MIR34C, ATG2A, H2AC18, CIBAR1-DT,
KCNS2, OVOL2, KL, NDUFC2, GTF3C2, CXorf38, BANP, LAMTOR3, NRIP3, ERAP1, CCDC34, MCL1, AMIGO3, MED15, NKAPP1, ACYP1, BLZF1, ATXN10, KMT2D, APOBEC3D, GRK5, HOXB4, PRPF31, INPP5F, SDK1,
FRAS1, CEP55, PMP22, MRPL55, ARPC4, MCPH1, HOMER1, NTNG1, ASPHD2, PTGES2, ONECUT2, LOC153684, NCS1, API5, CABP1, DIAPH3, ARK2C, RNF19A, MCM3, NHLRC3, PIP4K2B, PLXDC2, KYNU, OSBPL10, CMTM3,
MLH1, GNL2, MIR618, CIPC, CLUH, NOTCH2, CAPZA1, CHRNA3, MTMR6, GPD2, DDIT3, CPT2, GTF2A2, ARB2A, SLC60A2, EPHX1, HFM1, IL15RA, IKBIP, RNF40, RSPO3, DHX36, MFHAS1, ATP6AP2, FUT8,
CFAP70, GALNT9, ERG28, NLRX1, EIF3J, HIP1R, INKA1, MPV17L, CARHSP1, CXCL6, HINT2, MIR4779, ATP6V1F, RAD54B, CTH, CD74, MRPS22, RILP, DECR2, NYAP1, EGFLAM, HOXC5, KIF3C, CCDC185, NLGN1,
CLPTM1L, SCARNA2, OSGEPL1, COX18, JARID2, NPAT, FAM20C, FBF1, PLEKHA3, NUCKS1, RNASEK, ANKRD39, PRDM15, AVPR1B, JMJD1C, CAPRIN2, GOT1, CHORDC1, RETREG2, RTN1, GAB1, DNAJB1, MIR3190, FAM3A, RPL4,
ASB8, MARS2, PRKCG, CXorf58, BCL11B, FZD3, NDUFS5, LOC554206, METTL6, PML, MC1R, CCS, ME1, SEC24B, DIMT1, PEX39, CFAP44, DEXI, RUNDC3A, BLTP2, EXTL2, CDIPT, MBNL3, ATN1, ANKS1B,
JAG1, ALG13, MIR196A2, RBM43, PPP6C, HNRNPUL1, PKHD1, GGA3, RAD50, POFUT3, MCUR1, KIF18A, PRPS2, CFAP206, IMPDH2, KLC3, RNPEP, LBP, SDHC, NLGN4Y, RIPK2, FBP1, HOXB2, ATG2B, DNAJA3,
BACH2, NUBP1, IQCK, RPL17, HOXD11, HAR1A, LGR4, DNAAF9, PTPN3, ELOVL7, FRMPD1, FUT2BP, CLPB, PROCR, DENND5B, PGRMC2, RPS6KA5, MIB2, QNG1, MAP3K7CL, PON1, CYP46A1, LYPD6B, SCN4B, FNTA,
DNAJC9, FLVCR2, MED20, CPNE9, LOC100506023, DNAI1, CDC25C, H2BC11, RPRD2, BLM, PTN, SPRING1, MMUT, GBA2, PMVK, EGR3, CHKB, PCDHGA12, SCD, KIFBP, GANC, BEX4, MIR3180-4, RPL35A, KLF9,
INSRR, MARVELD1, DBX2, MFSD8, RNF151, ALDH7A1, MOSPD1, CYP2J2, FAS, PPT1, CBFB, RTL10, EFCAB13, ALDH9A1, HECA, RRAGC, C1QL3, LOC642236, PCCB, PABIR2, CACNA1E, CCNK, REXO1, FBXL3, FADS2,
CPPED1, MIIP, NHSL1, SATB2, HAAO, MEAF6, CEP164, AFG3L1P, BCL2L11, IQGAP3, NDUFA1, LPP, AARD, CLDN11, PIGZ, NUDT18, LETM2, NOS1AP, PODXL, ASB9, POU2F1, FBXO33, BTN2A1, PAM16, CPE,
RPS6KB1, DNAJA2, IFT74, ODAD2, BRPF1, CTDSP2, H4C3, LOC644189, RRAGA, CARD8, RENBP, PCLO, DNAJB11, RPS27, OBI1, EXOC5, RABEPK, OPHN1, MESP1, RAB2B, EEF2, SHFL, GPN1, H2AC17, IFIT5,
PLD6, ATL2, NOP9, MIR193B, KCNV1, LRGUK, IP6K2, CFAP119, PCGF5, NAF1, HOMER3, QTRT1, CDK16, CARD10, GPR63, ABRAXAS1, DEF6, COQ8B, DUS2, GNG7, GLRX5, FMNL2, CUL4A, RARS2, AGO3,
ALOXE3, ISY1-RAB43, EMP2, S100A2, OSER1, NARF, CHEK1, LOC257396, PDE7B, ANPEP, PGK1, FA2H, RAB17, KIF7, MRPL28, POP5, IST1, GTF2H1, PAK6-AS1, PCDHGB3, PYGO2, MIR193A, MIR320A, IKZF5, BTG3,
CD1D, C1QTNF1, KCMF1, LOC728554, FBXW7, NBPF3, CHDH, MSTO1, RTL8B, LOC644554, POP7, NAGPA, RFNG, ENPEP, PREPL, LOC100132891, CFTR, KIF21B, DACH1, GLYCTK, SBF2, POLE, H2BC3, LOC642846, MGAT3,
ARNT, C15orf61, RPLP1, PTCH1, HDGFL3, CELF1, CARD19, MTHFS, RANBP17, IREB2, IZUMO4, BOD1, LSR, IL13RA1, HES2, CRLS1, ANKRD28, ACMSD, FBXO30, RAB3D, RPUSD4, IMPA1, GGH, FOSL1, RNF125,
MIR4741, MAGT1, RBPMS, CIZ1, MRPL4, H2BC5, COPS5, MOXD1, MAP3K8, NUP98, PITPNM1, MSL3B, EIF5A, HOXC11, PDE3A, GPR150, NOL6, DCUN1D3, CCAR1, PRKD1, RAB27A, CCNP, OCA2, PKMYT1, DHX58,
KCNK5, GALNT2, MIR2682, ITGB3, PLA2G4C, NOP53, ARMC10, FTSJ3, NRXN2, OAS1, AMBRA1, PKNOX2, HPGD, GTF2B, PDE1A, CDH12, KCNF1, NCOR1, ELAPOR1, IGF2R, GLYATL1, SACK1B, OXCT1, IFTAP, CENATAC,
ADAMTS5, ERV3-1, RAD9B, CBLC, PDCD11, H2AJ, IER5L, GCC2, MAPRE2, BIN3, RCAN1, GNL3L, APEX2, ADCY5, CYP51A1, RGCC, SLIRP-OT1, JCAD, POU3F3, DPY30, C17orf75, CNIH2, RSL1D1, RFTN1, AP5M1,
CPEB3, CA14, PARK7, PHETA2, ENAH, PLEKHG1, ATP11B, HMCES, EPHB6, METTL2B, DALRD3, PCBP1-AS1, HOOK3, CCT6B, RXRA, FOSB, ADGRG1, CNOT9, H2BC7, RSRC1, CAMK2N2, GALNT7, PCDHGA4, MOGS, RAI2,
RPS14, FOXM1, DNM1, ETFA, NSUN2, GNG8, HNRNPA3, PFKFB4, PFKP, AP5Z1, SAV1, RALB, MRPL50, KCNQ4, DNAJC1, ARF6, H4C5, AIFM1, COA5, AQR, CD72, CTNNBIP1, CCDC90B, P2RX5-TAX1BP3, CARINH,
EMP1, LGALS3, RAD9A, LCMT1, GDPD2, RPPH1, PSMD5, MAST3, CARM1, RAC1, RIPK4, METTL4, KATNAL1, REST, SAMD10, BOK, DICER1-AS1, MBOAT1, DOCK5, LOC728613, PBLD, MIOX, PKHD1L1, POLD4, DHX30,
FKBP2, GLYAT, HUWE1, KAT2A, EML4, BFAR, ABCA1, MAGEH1, GSTM4, CDH2, SLC33A2, DHRS3, BRD3OS, RRN3P3, DOCK8, PPP3CC, P2RY2, MPND, CAAP1, OVCA2, PCYT1A, BBS4, IPO8, FCGRT, HHEX,
CDK9, GLCE, CLSTN1, RPS27A, MDP1, DDX5, FERMT1, RBFA, DNAJC3, PSMB5, NUDT5, DDIAS, KIF16B, KCNJ16, COL4A2, GNPTAB, PDRG1, RBM33, COL26A1, PURG, MIR194-2, CDK19, BCAT1, ARID4B, LOC441666,
HSPB1, NADSYN1, RAD52, PCDH18, MBNL1, C4orf36, BCAP31, PLIN2, CFAP73, PLCL1, IMPA2, MTMR7, CNOT3, CDADC1, ARF5, BRAF, AUH, CLASP1, RACGAP1, CCDC107, PIN1, PDGFC, OAZ1, GSS, RDH14,
FAM171B, RNF122, ARPC5, AFMID, RNF135, LOC148696, ANKRD13A, MLX, NRSN1, DRC11, GTPBP8, FAM161A, MSL2, MIR4693, DCAF17, CCPG1, METTL15, AGPAT1, DESI2, ERC1, MICOS10, CHAC1, FAM162A, BRD7, GPATCH8,
CBX2, CTSS, SPOUT1, SCRN2, GPD1, CNIH4, SDHAP1, RBBP8, MEX3D, LOC100505715, C1orf198, CFAP300, SCYL3, PCMTD2, ARRB2, MTHFD1L, MIR4783, FBXO47, ANKRD13C, PAXX, PCDHAC1, SDF2, DHX40, PARP3, RNF4,
IFI27L1, ITGB2, PRR18, LOC285074, ATP13A2, FLYWCH1, RPRM, OSBPL7, RASL10B, MIEF1, ARHGAP31, KCTD13, DLX2, ANP32A, RPS27L, RYR3, PTK2B, EEF1E1-BLOC1S5, DZIP1L, PMEL, PSMB10, LINC00339, TWNK, NDUFA13, ELMOD1,
MIR4258, BOP1, ILDR2, CARMIL3, INTS1, KIN, BCL2L2-PABPN1, DNPH1, ACAP3, HMX2, FSAF1, CCDC198, ISYNA1, ERGIC1, PLEKHA8, LOC100130992, ARFIP2, MTNAP1, GALNT11, ARHGAP17, LOC652276, CISH, CKS1B, EPOR, APCDD1,
PRSS12, MMS19, PELI2, EXOC4, MBD4, MYO3A, LAMC3, ABCB10, NPAS3, MIR3661, RIF1, PUF60, IRF9, CRYGD, MGST3, MYD88, PXDN, FANCE, MRPL51, PPARGC1B, INTS13, EEIG1, GUK1, SDHAF1, COX8A,
NIF3L1, PGAP2, ABTB1, MIR192, C9orf78, CYB5R4, ELOF1, HDHD3, LOC100506368, FAM149A, CCDC13, CENPP, ABHD4, QSOX2, MARK1, DCTN3, PSMD11, CILP2, AGPAT4, GGACT, RPS4Y1, OTULINL, CHMP4A, KATNBL1, RPL39,
NADK2, LINC00482, MIR497, RAB27B, APEX1, MIR3648-1, LIMK2, COCH, KLF13, LPCAT4, EXO5, DYNC1H1, CAMSAP3, VPS50, PTK2, NUDT4, AGMAT, BTG2, CCDC22, LRP5, FAM153CP, FRA10AC1, GLIPR1L1, INPP5K, REM2,
PTPN22, ARAP3, ARL5C, HECTD1, DDX46, KANSL1L, PRMT6

Gene set: H3K4me3_epithelial cell of proximal tubule_hg19_2
